# MP_ABNORMAL_MICRONUCLEUS_INCIDENCE

Organism: Mus musculus
Source: MSigDB 2026.2.Mm, Mammalian Phenotype Ontology

any anomaly in the number of the small membrane bounded compartments with a DNA content encapsulated by a nuclear envelope and spatially separated from the primary nucleus, occurring in a cell population or tissue in a given time period; micronuclei are typically linked to chromosome instability, genome rearrangements, and mutagenesis

Members (18):
- Abraxas1 (BRCA1 A complex subunit)
- Abraxas2 (BRISC complex subunit)
- Aurkb (aurora kinase B)
- Birc5 (baculoviral IAP repeat-containing 5)
- Bub3 (BUB3 mitotic checkpoint protein)
- Cdca8 (cell division cycle associated 8)
- Chek1 (checkpoint kinase 1)
- Ercc6l (excision repair cross-complementing rodent repair deficiency complementation group 6 like)
- Lbr (lamin B receptor)
- Mcm4 (minichromosome maintenance complex component 4)
- Mcm8 (minichromosome maintenance 8 homologous recombination repair factor)
- Mcm9 (minichromosome maintenance 9 homologous recombination repair factor)
- Nsmce2 (NSE2/MMS21 homolog, SMC5-SMC6 complex SUMO ligase)
- Pds5b (PDS5 cohesin associated factor B)
- Pfn1 (profilin 1)
- Sprtn (SprT-like N-terminal domain)
- Tdp2 (tyrosyl-DNA phosphodiesterase 2)
- Tgfbi (transforming growth factor, beta induced)

Exact source: MP:0031676
